Gene set: GOBP_NEGATIVE_REGULATION_OF_POTASSIUM_ION_TRANSPORT
Species: Mus musculus
Database: MSigDB 2026.2.Mm, GO biological process
Description: negative regulation of potassium ion transport
Exact source: GO:0043267

Members (39):
Nedd4 Mtnr1b Atf4 Snx27 Kcnq1 Akap5 Ptger3 Kcne1 Actn2 Nos3 Cav1 Rgs4 Kcnab1 Ank3 Casq2 Kel Kcne3 Kcnrg Hcrt Vip Nos1 Cab39 Nedd4l Wwp2 Cav3
Kcne5 Stk39 Kcne2 Pten Adcyap1 Bin1 Kcnh2 Ptk2b Htr2a Gnaq Crbn Plcb4 Kcna5 Fxyd2
